Relations of Homo sapiens CAGE1 in curated interaction databases, through Pathway Commons

CAGE1 interacts with APEX1 (BIND) [PMID 15674341]; ATF2 (BIND) [PMID 15546613]; BFSP2 (IntAct/BioGRID) [PMID 32296183]; CTNNB1 (BIND) [PMID 15735679]; DDX5 (BIND) [PMID 15660129]; E2F1 (BIND) [PMID 11799066, 11799067]; E2F4 (BIND) [PMID 11799066, 11799067, 15525513, 15782160]; EP300 (BIND) [PMID 11314031]; FCRL5 (IntAct/BioGRID) [PMID 32296183]; H4C1 (BIND) [PMID 15688035]; H4C11 (BIND) [PMID 15688035]; H4C12 (BIND) [PMID 15688035]; H4C13 (BIND) [PMID 15688035]; H4C14 (BIND) [PMID 15688035]; H4C15 (BIND) [PMID 15688035]; H4C16 (BIND) [PMID 15688035]; H4C2 (BIND) [PMID 15688035]; H4C3 (BIND) [PMID 15688035]; H4C4 (BIND) [PMID 15688035]; H4C5 (BIND) [PMID 15688035]; H4C6 (BIND) [PMID 15688035]; H4C8 (BIND) [PMID 15688035]; H4C9 (BIND) [PMID 15688035]; HAUS1 (IntAct/BioGRID) [PMID 25416956]; HDAC1 (BIND) [PMID 15674334].
CAGE1 interacts with JUN (BIND) [PMID 15546613]; KDM1A (IntAct/BioGRID) [PMID 32296183]; KDM5A (BIND) [PMID 15949438]; MECOM (BioGRID) [PMID 23858473]; MED1 (BIND) [PMID 15989967]; MED21 (BIND) [PMID 15989967]; MITF (BIND) [PMID 15716956]; MPPED2 (IntAct/BioGRID) [PMID 25416956, 32296183]; MRFAP1L1 (IntAct/BioGRID) [PMID 25416956]; MYC (BIND) [PMID 15856024]; NDC80 (IntAct/BioGRID) [PMID 32296183]; NECAB2 (IntAct/BioGRID) [PMID 32296183]; PAX3 (BIND) [PMID 15688035]; POLR2A (BIND) [PMID 15899964]; POLRMT (BIND) [PMID 16079853]; PPFIA1 (BioGRID) [PMID 21516116]; RB1 (BIND) [PMID 15716956, 15949438]; RBL2 (BIND) [PMID 15525513, 15949438]; RHOBTB1 (BIND) [PMID 15949438]; SMARCA4 (BIND) [PMID 15780937]; SP1 (BIND) [PMID 11314031, 15674334]; SP3 (BIND) [PMID 11314031]; TAF1 (BIND) [PMID 15899964]; TAF4B (BIND) [PMID 15601843]; TBC1D23 (IntAct/BioGRID) [PMID 25416956].
CAGE1 interacts with TP53 (BIND/BioGRID) [PMID 15660129, 15674334, 15856012, 15989967, 16009130, 32807901]; TP63 (BIND) [PMID 15856012]; TP73 (BIND) [PMID 15856012, 15893728]; TPM1 (IntAct/BioGRID) [PMID 25416956, 25910212]; TSG101 (IntAct/BioGRID) [PMID 32296183]; TXLNB (IntAct/BioGRID) [PMID 25416956]; ZBTB17 (BIND) [PMID 15856024, 16142238].